# Macular Edema, Cystoid

Organism: Homo sapiens
Source: DisGeNET, all sources
Class: Disease or Syndrome

Score 0.3 or more (2):
VEGFA, NDP

Score 0.1 to 0.3 (8):
- PRPH2 (peripherin 2)
- RHO (rhodopsin)
- HLA-A (major histocompatibility complex, class I, A)
- PDE6G (phosphodiesterase 6G)
- RDH5 (retinol dehydrogenase 5)
- RLBP1 (retinaldehyde binding protein 1)
- ARHGEF18 (Rho/Rac guanine nucleotide exchange factor 18)
- NOD2 (nucleotide binding oligomerization domain containing 2)

Score below 0.1, mostly text-mined (39):
- PLXNA2 (plexin A2)
- IL6 (interleukin 6)
- IL10 (interleukin 10)
- IFNA2 (interferon alpha 2)
- APOE (apolipoprotein E)
- CAT (catalase)
- CORD1 (cone rod dystrophy 1 (autosomal dominant))
- CYMD (cystoid macular dystrophy)
- ACE (angiotensin I converting enzyme)
- ETV5 (ETS variant transcription factor 5)
- FGF1 (fibroblast growth factor 1)
- GSS (glutathione synthetase)
- IFNA1 (interferon alpha 1)
- IFNA13 (interferon alpha 13)
- IL1B (interleukin 1 beta)
- IL6R (interleukin 6 receptor)
- CXCL8 (C-X-C motif chemokine ligand 8)
- IRF5 (interferon regulatory factor 5)
- NR3C2 (nuclear receptor subfamily 3 group C member 2)
- MMP9 (matrix metallopeptidase 9)
- MYO7A (myosin VIIA)
- NOS3 (nitric oxide synthase 3)
- OAT (ornithine aminotransferase)
- ROM1 (retinal outer segment membrane protein 1)
- CCL2 (C-C motif chemokine ligand 2)
- STAT3 (signal transducer and activator of transcription 3)
- TYR (tyrosinase)
- GPR55 (G protein-coupled receptor 55)
- NR2E3 (nuclear receptor subfamily 2 group E member 3)
- MTMR11 (myotubularin related protein 11)
- RIMS1 (regulating synaptic membrane exocytosis 1)
- CRB1 (crumbs cell polarity complex component 1)
- FOXP3 (forkhead box P3)
- ANGPTL4 (angiopoietin like 4)
- LUC7L3 (LUC7 like 3 pre-mRNA splicing factor)
- NPVF (neuropeptide VF precursor)
- MFRP (membrane frizzled-related protein)
- AZIN2 (antizyme inhibitor 2)
- GADL1 (GAD like acidic amino acid decarboxylase 1)

UMLS: C0024440
